Gene list: peaked
Species: Homo sapiens
Database: Harmonizome dataset GeneRIF Biological Term Annotations
Set type: biological term
Association: gene-biological term associations from literature-supported statements describing functions of genes
Measurement: association by literature curation

Genes (24):
CGB5, SOD1, PPARA, BLTP2, OPN4, TNF, IGF2R, TH, HTRA1, CRP, GH1, EIF3A, PTGS2, USP37, COL1A1, S100A5, IGF1, CDH1, MKI67, CDK2, TNFAIP3, IGFBP3, OTX2, IL6
